Gene set: top3a
Species: Homo sapiens
Database: Harmonizome dataset GeneRIF Biological Term Annotations
Description: topoisomerase (DNA) III alpha. This gene encodes a DNA topoisomerase, an enzyme that controls and alters the topologic states of DNA during transcription. This enzyme catalyzes the transient breaking and rejoining of a single strand of DNA which allows the strands to pass through one another, thus reducing the number of supercoils and altering the topology of DNA. This enzyme forms a complex with BLM which functions in the regulation of recombination in somatic cells. [provided by RefSeq, Jul 2008] (NCBI Entrez Gene Database, 7156)
Set type: biological term
Association: gene-biological term associations from literature-supported statements describing functions of genes
Measurement: association by literature curation

Genes (2):
- BLM (BLM RecQ like helicase)
- TOP3A (DNA topoisomerase III alpha)
